# Cdc24p-Far1p-Gbetagamma complex

Organism: Saccharomyces cerevisiae S288C
Source: Gene Ontology annotations
Aspect: cellular component
Evidence codes: IDA direct assay; IPI physical interaction

A complex that forms at the cell cortex in response to pheromone treatment and is required for the polarized growth of haploid yeast cells towards a mating partner during yeast mating. In the yeast Saccharomyces cerevisiae, this complex consists of Cdc24p, Far1p, Ste4p (G-protein beta subunit) and Ste18p (G-protein gamma subunit).

Genes annotated directly (4):
- CDC24 (Rho family guanine nucleotide exchange factor CDC24): part of, IDA PMID:10087263; IPI PMID:10087263; IPI with FAR1 PMID:10087263
- FAR1 (cyclin-dependent protein serine/threonine kinase inhibiting protein FAR1): part of, IDA PMID:10087263; IPI PMID:10087263; IPI with CDC24 PMID:10087263; IPI with STE4 PMID:10087263
- STE18 (Ste18p): part of, IDA PMID:10087263; IPI PMID:10087263
- STE4 (G protein subunit beta): part of, IDA PMID:10087263; IPI PMID:10087263; IPI with FAR1 PMID:10087263

Identifier: GO:0120171
Synonyms: CDC24-FAR1-BG complex; CDC24-FAR1-Gbetagamma complex; Cdc24p-Far1p-BG complex
Parent terms: is a protein-containing complex
